# intracellular zinc ion homeostasis

Organism: Xenopus laevis
Source: Gene Ontology annotations
Aspect: biological process
Evidence codes: IEA electronic annotation; ISS sequence or structural similarity

A homeostatic process involved in the maintenance of a steady state level of zinc ions within a cell.

Genes annotated directly (3):
- slc30a9.S (solute carrier family 30 (zinc transporter), member 9 S homeolog): acts upstream of or within, ISS
- slc39a9.L (solute carrier family 39 member 9 L homeolog): acts upstream of or within, ISS
- slc39a9.S (solute carrier family 39 member 9 S homeolog): acts upstream of or within, ISS

Genes annotated directly: acts upstream of or within, IEA (5):
atp13a2.L, slc30a5.L, slc30a5.S, slc30a7.L, slc30a7.S

Identifier: GO:0006882
Synonyms: cellular zinc ion homeostasis
Parent terms: is a intracellular monoatomic cation homeostasis; is a inorganic ion homeostasis
